microRNA set: Hepatitis B
Species: Homo sapiens
Database: miEAA, MNDR precursor

microRNAs (44):
- hsa-let-7c
- hsa-mir-1-1
- hsa-mir-1-2
- hsa-mir-101-1
- hsa-mir-101-2
- hsa-mir-106a
- hsa-mir-106b
- hsa-mir-1184-1
- hsa-mir-122
- hsa-mir-124-2
- hsa-mir-124-3
- hsa-mir-132
- hsa-mir-141
- hsa-mir-146a
- hsa-mir-150
- hsa-mir-151a
- hsa-mir-15a
- hsa-mir-181a-1
- hsa-mir-181a-2
- hsa-mir-181b-1
- hsa-mir-181b-2
- hsa-mir-18a
- hsa-mir-18b
- hsa-mir-1972-1
- hsa-mir-200a
- hsa-mir-200b
- hsa-mir-200c
- hsa-mir-203a
- hsa-mir-221
- hsa-mir-23b
- hsa-mir-25
- hsa-mir-29a
- hsa-mir-338
- hsa-mir-371a
- hsa-mir-372
- hsa-mir-373
- hsa-mir-451a
- hsa-mir-486-1
- hsa-mir-501
- hsa-mir-509-1
- hsa-mir-583
- hsa-mir-602
- hsa-mir-663a
- hsa-mir-664a
